# heat shock protein binding

Organism: Homo sapiens
Source: Harmonizome dataset GO Molecular Function Annotations 2015
Set type: molecular function

Interacting selectively and non-covalently with a heat shock protein, any protein synthesized or activated in response to heat shock. (Gene Ontology, GO_0031072)

Genes (66):
- LIMK1 (LIM domain kinase 1)
- FKBP6 (FKBP prolyl isomerase family member 6 (inactive))
- DNAJA3 (DnaJ heat shock protein family (Hsp40) member A3)
- HSPA8 (heat shock protein family A (Hsp70) member 8)
- NFKBIA (NFKB inhibitor alpha)
- DNAJC2 (DnaJ heat shock protein family (Hsp40) member C2)
- BAK1 (BCL2 antagonist/killer 1)
- FKBP5 (FKBP prolyl isomerase 5)
- IRAK1 (interleukin 1 receptor associated kinase 1)
- NASP (nuclear autoantigenic sperm protein)
- FGF1 (fibroblast growth factor 1)
- OGDH (oxoglutarate dehydrogenase)
- FKBP4 (FKBP prolyl isomerase 4)
- BAG6 (BAG cochaperone 6)
- HIF1A (hypoxia inducible factor 1 subunit alpha)
- TOMM34 (translocase of outer mitochondrial membrane 34)
- DNAJA1 (DnaJ heat shock protein family (Hsp40) member A1)
- HDAC6 (histone deacetylase 6)
- SACS (sacsin molecular chaperone)
- DNAJB6 (DnaJ heat shock protein family (Hsp40) member B6)
- ATF5 (activating transcription factor 5)
- TPR (translocated promoter region, nuclear basket protein)
- DNAJA2 (DnaJ heat shock protein family (Hsp40) member A2)
- CSNK2A1 (casein kinase 2 alpha 1)
- NFKB1 (nuclear factor kappa B subunit 1)
- CDC37L1 (cell division cycle 37 like 1, HSP90 cochaperone)
- PACRG (parkin coregulated)
- ERN1 (endoplasmic reticulum to nucleus signaling 1)
- LMAN2 (lectin, mannose binding 2)
- PPEF2 (protein phosphatase with EF-hand domain 2)
- CDK1 (cyclin dependent kinase 1)
- SLC18A2 (solute carrier family 18 member A2)
- DNAJB1 (DnaJ heat shock protein family (Hsp40) member B1)
- HSPA6 (heat shock protein family A (Hsp70) member 6)
- CDKN1B (cyclin dependent kinase inhibitor 1B)
- DNAJC10 (DnaJ heat shock protein family (Hsp40) member C10)
- METTL21A (methyltransferase 21A, HSPA lysine)
- TFAM (transcription factor A, mitochondrial)
- PRKN (parkin RBR E3 ubiquitin protein ligase)
- NPAS2 (neuronal PAS domain protein 2)
- STUB1 (STIP1 homology and U-box containing protein 1)
- DNAJA4 (DnaJ heat shock protein family (Hsp40) member A4)
- FAF1 (Fas associated factor 1)
- BMAL1 (basic helix-loop-helix ARNT like 1)
- CHORDC1 (cysteine and histidine rich domain containing 1)
- BCOR (BCL6 corepressor)
- HDAC2 (histone deacetylase 2)
- AHR (aryl hydrocarbon receptor)
- ST13 (ST13 Hsp70 interacting protein)
- GPR37 (G protein-coupled receptor 37)
- CDC37 (cell division cycle 37, HSP90 cochaperone)
- PDXP (pyridoxal phosphatase)
- SNCA (synuclein alpha)
- UNC45B (unc-45 myosin chaperone B)
- UNC45A (unc-45 myosin chaperone A)
- RNF207 (ring finger protein 207)
- PPID (peptidylprolyl isomerase D)
- DAXX (death domain associated protein)
- GRXCR2 (glutaredoxin and cysteine rich domain containing 2)
- MVD (mevalonate diphosphate decarboxylase)
- FKBP1A (FKBP prolyl isomerase 1A)
- KCNJ11 (potassium inwardly rectifying channel subfamily J member 11)
- DNAJC7 (DnaJ heat shock protein family (Hsp40) member C7)
- KDR (kinase insert domain receptor)
- HIKESHI (heat shock protein nuclear import factor hikeshi)
- GUCY1B1 (guanylate cyclase 1 soluble subunit beta 1)

Link: http://amigo.geneontology.org/amigo/term/GO:0031072
